Organism: Arabidopsis thaliana
Source: Gene Ontology annotations
Aspect: biological process
Evidence codes: IDA direct assay

Genes annotated directly (4):
- AT1G03920 (Protein kinase family protein): involved in, IDA PMID:34320276
- AT3G23310 (AGC (cAMP-dependent, cGMP-dependent and protein kinase C) kinase family protein): involved in, IDA PMID:34320276
- AT5G09890 (Protein kinase family protein): involved in, IDA PMID:34320276
- GCN2 (protein kinase family protein): acts upstream of or within, IDA PMID:22672016

Further genes annotated to more specific terms (1):
CLV1

GO term: peptidyl-serine phosphorylation
The phosphorylation of peptidyl-serine to form peptidyl-O-phospho-L-serine.
Identifier: GO:0018105
Parent terms: is a protein phosphorylation
Child terms with annotated genes: peptidyl-serine autophosphorylation (1)
